TEAD1 (TEA domain transcription factor 1)
Homo sapiens, ChEA3 tissue library, other lower GI

Content: genes co-expressed with the factor in samples of this tissue

Co-expressed genes (300):
ZKSCAN8, MTMR2, XPOT, DDR2, SOCS5, MBNL2, SPIRE1, WNK1, SPART, GSK3B, SEPTIN11, ACVR1, TPM4, ERMP1, PHTF2, ANKRD28, RAB23, RECK, PRRX1, LRCH2, ATMIN, BICC1, IRS1, PSD3, FNDC3A,
COG6, FRMD6, ASXL2, RANBP9, ADAM9, ATP2B4, RHBDD1, CSRNP2, DCTN4, SETD7, AFF4, MMGT1, ITGB1, C5orf22, RAI14, TAB2, CTD-2010I16.1, BMPR2, WDR47, WNT5A, APBB2, FGF2, CUL4B, TNKS, SEC24D,
RFX7, ADAM17, TMEM39A, WDFY1, POLR2M, STS, CAMSAP2, RNF38, FAM171B, NIPAL2, ITGAV, MAML2, PCDHGA9, LPCAT2, CLIC4, ANTXR1, MBTPS2, SEC24B, MARF1, RALGAPB, GPR137B, CDK19, MYO5A, SEC23IP, DIPK1A,
EFCAB14, EDA2R, PRRC1, TWSG1, NSMAF, FAP, RYK, SLC2A10, RP11-792A8.3, FKTN, PAK2, MINAR1, GTF3C4, UBQLN2, SERINC3, BACE1, ANKIB1, MIA3, ZNF281, MOSPD1, SLC71A1, IARS1, BPNT2, SLC49A4, HOXD10,
SLC36A4, UBXN2B, KPNA1, PDGFC, MAPK8, PCDHGB1, ZBTB21, CALU, WASF3, XPO7, RP11-111F5.2, ASPH, CLIP4, DCBLD2, MAP3K7, WWC2, EOGT, PWWP3B, SEMA5A, CCDC6, RHOQ, C21orf140, LRP12, SLC7A6, SPATA31H1,
HTR2B, FRS2, MCFD2, ZSWIM6, MEX3C, LOX, PCDHGB2, GBE1, EIF4G2, RBMS1, MOSPD2, ZNF697, EGFR, PTPN21, MTMR6, SEC31A, SLAIN2, PCDHGB3, ARCN1, MDFIC, TMEM47, ASAP1, WWTR1, PCDHGA11, ASAP2,
NSF, UBASH3B, TNKS2, TAF9B, CD109, SLC9D1, CACNA2D1, NFAT5, CDC42BPA, KLF12, MAP4K5, DESI2, ATP6V1C1, ATG2B, PXK, WDR26, PLEKHA8, MORF4L2, CCSER2, KATNAL1, POGK, QSER1, VEGFC, OSBPL9, DSEL,
SS18, EIF2AK2, WASHC5, AC012065.5, PKD2, RND3, PANX1, ELOVL5, CEP120, OXTR, PSME4, TRIM37, LNPK, PRKCI, SENP1, SNAI2, MID2, FOXJ2, MTND4P14, CLMP, BICRAL, UBE2G1, RP11-598P20.3, CDC27, BRD10,
ZMAT3, BTBD1, LATS2, MEF2A, PBX1, GATAD2B, TFAP2C, KPNA4, SACS, TJP1, PPP2R3A, PCDHGA4, ZNF449, TRPC1, KLHL9, VGLL3, KIF26B, KCND2, TANC1, RNF150, CEP170, PCDHGA7, ROBO1, LATS1, BAG2,
ZSCAN26, PARVA, CLOCK, FHIP2A, CHM, LPAR1, SRP68P3, TMED8, WAC, PRKD3, KLF7, PCYOX1, MAP1LC3B, NCOA3, AKT3, FGF7, PIGK, SNX19, TSEN15, SRPX2, DYRK3, TSLIG3A, RNF111, RB1, ZFYVE9,
ALDH1L2, PRRG1, RP11-548H18.2, MAN2A1, PTGR3, VANGL1, USO1, IDE, LAMC1, SLC30A6, BLTP3B, RAB12, ATAD1, UST, TTC3, SEL1L, RBFOX2, PTPN11, AKAP11, PRKAR1A, GIT2, INTS8, EPC2, TUSC3, PCDHGB5,
NT5E, PDE7B, S1PR3, KCTD7, BEND6, AIDA, FZD6, OSTM1, CH17-164J11.1, ATP11C, FYTTD1, LAMA1, CACHD1, GNA13, NID1, C5orf15, WDR41, SEPTIN2, TSPYL5, ARHGAP21, TNPO1, PPP3CB, CSGALNACT2, TMEM185B, PLSCR4
